# Adenocarcinoma, Follicular

Organism: Homo sapiens
Source: Harmonizome dataset HuGE Navigator Gene-Phenotype Associations
Set type: phenotype
Association: gene-phenotype associations by automated GWAS curation
Measurement: genetic association by text-mining

Genes (34):
MTHFR, DIRC3, CYP24A1, FOXE1, SPATA13, CDKN1B, ARSB, HLA-DRB1, TP53, GSTM1, BRCA1, CDKN2A, CYP2R1, WDR3, PTEN, TERT, GSTT1, CYP7B1, KRAS, NKX2-1, POLM, RASA1, RET, HLA-DQA1, HRAS,
RASAL1, ABCB1, BRAF, HLA-DQB1, NRAS, MC1R, PIK3CA, DHX35, MDM2
